Transcription factor: E2F1 (E2F transcription factor 1)
Species: Homo sapiens
Database: ChEA3 tissue library, urinary
Content: genes co-expressed with the factor in samples of this tissue

Co-expressed genes (300):
XRCC3, CDCA5, PKMYT1, MCM7, ENTR1, POLD1, ISL2, GTPBP3, MNX1, NOC2L, NLE1, SMIM45, TCOF1, TWNK, SUV39H1, TMEM201, ZNF282, MBD3, HASPIN, HROB, DPF1, TBL3, GTSE1, CDT1, TRIM28,
PRRT4, CHERP, DAXX, RECQL4, KIF22, DOLPP1, TEDC2, EDC3, MYBL2, GEMIN4, PLK1, DHX30, PELP1, ESPL1, LMNB2, GRK6, FANCG, DDX39A, BYSL, MCM2, NELFB, THOP1, CERS1, TEDC1, DCLRE1B,
DNAAF5, CHAF1A, ASF1B, LRRC47, SAPCD2, TACC3, IRAK1, SENP3, MAPK8IP2, DHX37, PHF13, FZD9, ORC1, TCF19, MCM5, GDF1, INCENP, CBX2, E2F2, PRRC2A, FNDC8, H2AX, DDX54, PDCD2L, UBE2O,
GPRIN1, MAP1S, UBE2S, RANGAP1, PPRC1, CDCA4, VARS1, RP11-578F21.10, RRP7A, KIFC1, TLX3, RNASEH2A, GTF3C5, RAVER1, GATAD2A, EDC4, CDC45, MAZ, PRR7, PKN3, PUSL1, GMEB2, CCNF, WDR5, URB2,
ZNF687, RBM10, UHRF1, SPINDOC, KRI1, SBF1, TONSL, RAD54L, LRWD1, ATP5MF-PTCD1, NDOR1, ATAD3A, SETD1A, C9orf40, TAF5L, FEN1, HCFC1, KIF7, NOP2, PPAN, SAC3D1, RP11-424C20.2, FOXO3B, LLGL1, ADISSP,
TIMELESS, LRP3, CSK, KIF2C, AMH, MED26, ZNF212, FBL, CTB-50L17.10, WIZ, ACTMAP, PDXP, DSN1, PSMD3, TAF5, ADAT3, DUS3L, FANCE, KHSRP, POLA2, GALR2, NOC4L, SAMD1, REEP2, ENTREP3,
SNRPA, CENPA, BIRC5, DPH2, UCK2, JPH3, NPTX1, AEN, TCAF1P1, KCTD15, FASTK, EN2, MCM4, TRIM11, PAXX, P2RY11, TP73, WNT10B, B3GALT6, BCL2L12, TTLL12, PAQR4, PFAS, MANEAL, SOWAHD,
RCC1, ZWINT, ZBED4, RP11-552F3.12, PRMT5, SCAF1, EIF3B, CAD, AURKB, YDJC, STRN4, NUP188, FOXB1, BRSK2, KIF26A, ARHGDIA, TROAP, B4GALT2, RASL10B, CDC25A, ZNF48, RFC2, DLX4, ANKRD13B, SNAP47,
ALYREF, WRAP73, ZNF689, ZC3H4, DHX34, EIF4G1, NACC1, HMX1, AARS2, INTS5, GTF3C4, SP9, ZIC2, SGTA, ZNF777, NKX2-4, SMPD4, TIGD3, ZNF367, CFAP119, HIC2, MIEF1, EPHA8, ATP1A3, TIGD5,
RIMS4, DCAF15, KIF4A, SACK1D, RPS2P48, BOP1, FKRP, ZNF408, LINC02693, TELO2, RP11-108F13.2, NKX2-5, KCNC1, NPAS1, TOMM40, DNMT1, ADAM11, ESS2, MESP2, YY1, MDC1, CEP72, PCNA, LMNB1, RBM42,
NEUROG2, IGF2BP1, TPI1P1, PRCC, ADNP2, RNF40, MEPCE, IPO4, FSCN1P1, ZBTB12, ZMYND19, JPH1, POP7, RACGAP1, TK1, NCAPD2, FARSA, LRR1, RPSAP4, PPP4C, LRFN1, TMEM198, TFDP1, MYBBP1A, CENPO,
TSEN54, HES4, DTL, ARMC6, PPP2R5D, NUP62, MPP2, UBE2T, SNAPC4, HDHD5, USP39, PSMC3IP, CCAR2, MASTL, PSRC1, POLG, TPX2, FANCA, CCHCR1, ELK1, SLC7A1, MCM6, INSM1, KATNB1, SSRP1
